Disease: sarcoma
Species: Rattus norvegicus
Database: Alliance of Genome Resources disease annotations
Description: A cell type cancer that has material basis in abnormally proliferating cells derives from embryonic mesoderm.
Identifier: DOID:1115
Synonyms: connective and soft tissue neoplasm; sarcomas; tumor of soft tissue and skeleton
Parent terms: is a cell type cancer; is a Connective and Soft Tissue Neoplasms
Child terms with annotated genes: angiosarcoma (7); bone sarcoma (41); malignant fibrous histiocytoma (2); leiomyosarcoma (8); central nervous system sarcoma (1); breast sarcoma (3); germ cell and embryonal cancer (43); fibrosarcoma (6); Ewing sarcoma (5); liposarcoma (5); muscle cancer (17); carcinosarcoma (3); alveolar soft part sarcoma (1); uterine corpus sarcoma (4); endometrial stromal tumor (1); synovial sarcoma (4); epithelioid sarcoma (1); Kaposi's sarcoma (6); myeloid sarcoma (3); undifferentiated sarcoma (2)
Evidence codes: IAGP association of genotype and phenotype; IDA direct assay; IEA electronic annotation; IEP expression pattern; IMP mutant phenotype

Associated genes (33):
- Pdhx (pyruvate dehydrogenase complex, component X): implicated via orthology, IEA based on PDHX (Hsa)
- Erbb3 (erb-b2 receptor tyrosine kinase 3): marker via orthology, IEA based on ERBB3 (Hsa)
- Pcna (proliferating cell nuclear antigen): marker via orthology, IEA based on PCNA (Hsa)
- Fusl1 (Fus RNA binding protein like 1): marker via orthology, IEA based on FUS (Hsa)
- Kdr (kinase insert domain receptor): marker via orthology, IEA based on KDR (Hsa)
- Srebf2 (sterol regulatory element binding transcription factor 2): implicated via orthology, IEA based on SREBF2 (Hsa)
- Rhob (ras homolog family member B): implicated, IDA PMID:1710770
- Agps (alkylglycerone phosphate synthase): implicated, IDA PMID:7407223
- Cdkn1a (cyclin-dependent kinase inhibitor 1A): marker via orthology, IEA based on CDKN1A (Hsa)
- Mdm2 (MDM2 proto-oncogene): implicated via orthology, IEA based on MDM2 (Hsa)
- Hspb1 (heat shock protein family B (small) member 1): implicated via orthology, IEA based on HSPB1 (Hsa)
- Erbb4 (erb-b2 receptor tyrosine kinase 4): marker via orthology, IEA based on ERBB4 (Hsa)
- Kras (KRAS proto-oncogene, GTPase): implicated, IAGP PMID:11295286
- Nos3 (nitric oxide synthase 3): marker via orthology, IEA based on NOS3 (Hsa)
- Nras (NRAS proto-oncogene, GTPase): implicated, IAGP PMID:11295286
- Met (MET proto-oncogene, receptor tyrosine kinase): marker via orthology, IEA based on MET (Hsa)
- Slc6a14 (solute carrier family 6 member 14): marker, IEP PMID:17006743
- Egfr (epidermal growth factor receptor): marker via orthology, IEA based on EGFR (Hsa)
- Dpyd (dihydropyrimidine dehydrogenase): implicated, IMP PMID:8138551
- Adss1 (adenylosuccinate synthase 1): marker, IEP PMID:2560335
- Ptprb (protein tyrosine phosphatase, receptor type, B): implicated via orthology, IEA based on PTPRB (Hsa)
- Kit (KIT proto-oncogene receptor tyrosine kinase): marker via orthology, IEA based on KIT (Hsa)
- Ccng1 (cyclin G1): implicated via orthology, IEA based on CCNG1 (Hsa)
- Ccl2 (C-C motif chemokine ligand 2): marker, IEP PMID:25667449
- Rb1 (RB transcriptional corepressor 1): marker via orthology, IEA based on RB1 (Hsa)
- Fus (Fus RNA binding protein): marker via orthology, IEA based on FUS (Hsa)
- Tp53 (tumor protein p53): marker via orthology, IEA based on TP53 (Hsa) | implicated via orthology, IEA based on TP53 (Hsa) | implicated, IMP PMID:21854749
- Tfrc (transferrin receptor): marker via orthology, IEA based on TFRC (Hsa)
- Knl1 (kinetochore scaffold 1): implicated via orthology, IEA based on KNL1 (Hsa)
- Hif1a (hypoxia inducible factor 1 subunit alpha): marker via orthology, IEA based on HIF1A (Hsa)
- Adss2 (adenylosuccinate synthase 2): marker, IEP PMID:2560335
- Ctnnb1 (catenin beta 1): marker via orthology, IEA based on CTNNB1 (Hsa)
- Atrx (ATRX, chromatin remodeler): marker via orthology, IEA based on ATRX (Hsa)

Further genes annotated to more specific terms (122):
Pth Col1a1 Angpt2 H19 E2f1 Ext1 Nlrp2 Khdc3 Igf2 Tesl1 Pitx2 Eftud2 Creb1 Dicer1 Alpp Mtor Mir494 Slc22a18 Hsd17b10 Kir3dl1 Nme2-ps1 Pdgfra Ddr1 Cad Ccr2
Fgfr2 Nob1 Amhr2 Gpc3 Mxi1 Top6bl Mei1 Tesl Grtp1 Ssx1 Pramef12 Msh6 Wnt2b Cga Pdgfb Smad2 Timp3 Mthfr Il22 Akap12 Akp3 Taf15 Ppargc1a Mir222 Ewsr1
Cbl Ang Tnfrsf1a Flt1 Tes Ezh2 Tbc1d10b Pik3ca Ssx2 Bptf Pdgfrb Cdc42 Alpi Cited2 Pgm1 Msh2 Kdm3a Cxcr4 Pgm3 Nr4a3 Egr1 Tymp Fgf2 Kcnn4 Mlh1
Col2a1 Afp Il6 Tbc1d10a Gstm5 Myc Ss18 Dnd1 Insr Kiss1 Cdkn2a Tesl2 Tert Chek2 Foxo3 Vegfa Nme1 Ddit3 Fgfr3 Cdc5l Mmp2 Mir155 Smarcb1 Efemp2 Chi3l1
Aspscr1 Cdkn2b Nme2 Xrn2 Med12 Foxo1 Ercc1 Pramex1 Pax3 Fgf8 Brca2 Bax Pax7 Sall4 Lzic Serpinf1 Alpl Ang2 Rac1 Stat3 Il3 Bax-ps2
